Natural killer (NK) cells, Brain
Homo sapiens, singleCellBase

Papers: Stem-cell-derived human microglia transplanted in mouse brain to study human disease
Tissue: Brain

Markers, PMID 31659342 (3):
- CD247 (CD247 molecule)
- CD7 (CD7 molecule)
- NKG7 (natural killer cell granule protein 7)
